Organism: Homo sapiens
Source: Enrichr library DisGeNET
Set type: genes associated with a disease
Resource: https://www.disgenet.org

Genes (16):
INHA, MT-CO2, CYP2B6, SCARB1, TP53, DDX4, LHB, PDGFRB, IGF1, PROK1, NR5A1, LHCGR, PRL, PTGS2, CYP19A1, PTGES

Gene list: Leydig Cell Tumor
